Compound: WAY-311499
Species: Homo sapiens
Database: Probes & Drugs

Targets (6):
- TSHR (thyroid stimulating hormone receptor): biochemical pActivity 5.2
- NPY2R (neuropeptide Y receptor Y2): cellular pActivity 5.37
- MAPT (microtubule associated protein tau): biochemical pActivity 5.6
- AMPC: biochemical pActivity 4.0
- WRN (WRN RecQ like helicase): biochemical pActivity 8.25
- NPY1R (neuropeptide Y receptor Y1): biochemical pActivity 5.29
